# regulation of protein-containing complex disassembly (GO:0043244)

Organism: Homo sapiens
Source: miEAA, GO Annotations indirect mature

microRNAs (46):
hsa-miR-1233-5p, hsa-miR-124-3p, hsa-miR-1273h-5p, hsa-miR-149-3p, hsa-miR-155-3p, hsa-miR-16-5p, hsa-miR-24-3p, hsa-miR-30b-3p, hsa-miR-30c-1-3p, hsa-miR-30c-2-3p, hsa-miR-3122, hsa-miR-3178, hsa-miR-3689a-3p, hsa-miR-3689b-3p, hsa-miR-3689c, hsa-miR-383-3p, hsa-miR-3913-5p, hsa-miR-3937, hsa-miR-4284, hsa-miR-4486, hsa-miR-4493, hsa-miR-4505, hsa-miR-4508, hsa-miR-450a-1-3p, hsa-miR-4514,
hsa-miR-4645-5p, hsa-miR-4673, hsa-miR-4692, hsa-miR-4728-5p, hsa-miR-4755-3p, hsa-miR-5787, hsa-miR-605-3p, hsa-miR-6126, hsa-miR-6513-5p, hsa-miR-6779-5p, hsa-miR-6780a-5p, hsa-miR-6785-5p, hsa-miR-6788-5p, hsa-miR-6799-5p, hsa-miR-6808-5p, hsa-miR-6883-5p, hsa-miR-6893-5p, hsa-miR-7106-5p, hsa-miR-7977, hsa-miR-887-5p, hsa-miR-940
